RUVBL2 (RuvB like AAA ATPase 2)
Homo sapiens, RegNetwork

Targets (11):
- ATF2 (activating transcription factor 2)
- BCL3 (BCL3 transcription coactivator)
- CTNNB1 (catenin beta 1)
- DPCD (deleted in primary ciliary dyskinesia homolog (mouse))
- EXOSC10 (exosome component 10)
- FDFT1 (farnesyl-diphosphate farnesyltransferase 1)
- HDAC1 (histone deacetylase 1)
- HDAC4 (histone deacetylase 4)
- NDRG1 (N-myc downstream regulated 1)
- RUVBL1 (RuvB like AAA ATPase 1)
- TERT (telomerase reverse transcriptase)
